GO term: negative regulation of wound healing, spreading of epidermal cells
Species: Rattus norvegicus
Database: Gene Ontology annotations
Description: Any process that stops, prevents or reduces the frequency, rate or extent of wound healing, spreading of epidermal cells.
Identifier: GO:1903690
Synonyms: down regulation of wound healing, spreading of epidermal cells; down-regulation of wound healing, spreading of epidermal cells; downregulation of wound healing, spreading of epidermal cells
Parent terms: is a negative regulation of cell migration; is a negative regulation of wound healing; is a regulation of wound healing, spreading of epidermal cells
Regulates: negatively regulates wound healing, spreading of epidermal cells
Aspect: biological process
Evidence codes: IEA electronic annotation; ISO sequence orthology

Genes annotated directly (5):
- Clasp1 (cytoplasmic linker associated protein 1): involved in, ISO
- Clasp2 (cytoplasmic linker associated protein 2): involved in, ISO
- Fignl2 (fidgetin-like 2): involved in, IEA; ISO
- Phldb2 (pleckstrin homology-like domain, family B, member 2): involved in, IEA; ISO
- Pten (phosphatase and tensin homolog): involved in, ISO
